Transcription factor: WRKY28 (AT4G18170) (part 2 of 4)
Species: Arabidopsis thaliana
Database: AGRIS AtRegNet

DAP-seq targets, PMID 27203113, continued:
PLL1, OBF5, AT3G15760, AT1G55045, AT4G00005, AT3G58920, AT2G03350, SKIP16, AT3G30685, GLN1;4, AT5G47970, NRT2:1, AT3G15518, AT5G27760, UBC25, CRF10, AT1G78476, AT1G79620, MIR779, AT5G55855, XIF, AT1G47400, AT5G10290, FPA, SCPL11,
AT5G36937, AT3G02100, AT1G14960, AT1G43897, AT5G16170, AT1G04090, AT5G35100, AT3G48420, PIRL2, AT5G11250, BBX15, AT1G12760, AT5G51670, AT5G26740, AT3G18250, OST1, GH3.9, AT1G08050, AT5G51380, AT3G17710, TRX5, VAT1, AT1G67410, AT4G18815, ABCF1,
UGT75B1, MIR447b, AT5G47050, AT5G47030, AT5G49280, RHA3A, AT4G16630, AT4G19160, AT3G28190, AT1G05540, RR21, AT1G02750, AT3G55790, PGSIP7, AT2G04378, CID6, AT5G07215, AT1G23810, AT5G38035, AT5G04170, AT5G36293, AT2G04495, AMY2, AT3G17350, MAKR5,
FPF1, AT5G43066, MIR825, AT4G31660, INO, AT4G08263, AT1G62870, Cand8, AT1G62270, CCP1, AT4G15260, PFK1, AT1G56540, AT5G03020, SCL1, smB, AT1G32950, AT1G75140, AT4G22190, AT1G66650, SCI1, AT5G37240, AT4G33830, AT5G37610, AT4G24630,
GATA13, ZPR1, AT1G10040, CIL, SYCO ARATH, AT2G39270, AT5G45470, AT1G74800, AT4G31460, AT5G10410, RLP21, AT2G27420, AT5G38310, AT2G27430, TOM22-V, AT5G04000, AT1G06135, AT1G22180, AT3G54440, AT5G03795, FLP, AT2G21380, ST4C, AT4G39930, AT2G19250,
RSZ22, AT3G08620, HRB1, AT2G41550, AT3G17130, AT3G44240, CYCD2;1, RPM1, AT4G14480, MYB19, AT3G44850, AT3G21040, IGMT1, KUF1, DCP5-L, PIRL4, SIZ1, AT4G10370, AT1G58010, IDD1, AT3G21810, AT1G21930, AT2G19910, AT2G39630, UVR3,
AT1G73850, AT4G01170, AT1G10140, CYP714A2, AT3G58975, AT1G78530, AT1G11300, CBL9, AT2G04100, AT5G13340, AT5G51780, NPC3, TLP9, TRY, AT5G64430, AT5G27043, ABCG21, ADF11, GTR1, XEG113, AT5G58720, AT1G18900, WRKY62, CYCA2;3, AT1G18850,
AT2G44770, NCED6, HR4, AT1G65550, DCL4, XIB, AT5G47480, AT5G01670, GATA6, AT4G03480, RAP2.4, AT5G41380, NLP7, AT4G24140, AT5G37220, AT2G42060, AT2G32905, AT3G27997, ECT6, MDAR6, AT1G50720, AT5G44565, KCS3, UGT73D1, FQR1,
AT1G05650, AT5G02090, PUX4, CYP81D3, AT5G55132, AT4G06700, AT2G01900, ACD5, AT1G23330, LCR59, AT3G28540, AT5G50805, KICP-02, AT3G61810, AAP1, UMAMIT35, AT5G33415, AT2G35680, AT1G05675, AT5G17500, AT1G18980, AT1G43835, AT1G19020, QWRF2, emb1138,
AT3G63380, LCR46, AT2G04925, AT5G01960, AT2G20298, AT5G54170, AT1G14940, AT1G45760, BGLU32, AT2G18162, AT2G47830, AT3G06130, BS1, OPT7, AT1G61360, AT3G11230, AT2G45920, AT1G13605, AT1G77750, CRK3, AT5G19670, AT3G49190, ERF-1, PES2, ERS,
TAPX, MYB84, AT2G40955, AT4G37180, CNGC10, AT2G30940, VND1, AT1G55240, AT1G66190, AT5G62620, AT5G53410, AT2G19160, AT3G07180, AT2G11600, AT1G78995, AT4G29100, AT4G25690, AT2G39410, AT1G05950, MIR165a, AT3G46270, emb1441, AT3G15910, RPL23AA, AT1G16670,
ASPG1, AT5G37490, SAG24, CNGC17, AT5G45280, WIN2, AT2G24300, BIA1, AAE15, AT3G19870, AT5G49770, AT3G30724, AT1G53430, RBP47C, AT1G51172, QQT1, AT3G46840, HSFB3, AT5G56160, SDH1-2, AT1G12180, AT4G36500, AT5G56220, AT5G32613, AT2G47250,
AT2G11640, AT1G43575, HVA22J, HA9, HDA15, AT4G11200, AT1G64270, ABA2, AT1G43766, AT5G04267, CHI, AT3G03610, AT3G59330, AT4G02660, AT4G21865, AT3G61950, AT3G17400, AT2G15900, AT1G36640, AT5G62970, AT2G42480, AT1G67920, AT1G77770, AT1G12080, CRT3,
AT1G72900, AT2G22420, PLA-I{beta]2, AT5G54790, AT5G04970, AT1G68935, AT3G13030, AT1G78190, PES1, STZ, scpl14, CPFTSY, AT3G53950, AT5G03430, AT5G20030, AT3G29220, NSH3, AT5G47380, AT1G49560, AT1G29660, AT1G60460, AT5G54067, VSR6, AT1G23570, ALPHA DOX2,
AT3G10815, PRT6, RFC3, CYP79B2, RLP43, AT3G20460, AT3G13594, AT1G67910, AT4G00165, AT4G24050, CB5-C, PP2-A8, TIR1, AT1G55590, AT1G76610, ABCG42, AT3G59070, AT3G30733, AT1G20795, AT4G36550, AT5G03880, AT4G12005, AT1G08910, AT2G24160, AT2G48080,
AT2G35590, AT4G03470, MIR863, AT4G15270, AT5G51300, EXT3, iqd21, AT4G05590, AT2G16220, AT2G06985, SWEET13, AT1G16630, RMA1, AT5G16110, AT2G44290, AT5G64552, AT2G21195, MAPKKK18, TPR13, AT2G06760, KCS6, AT1G27170, AT5G17270, AT1G21010, AT1G52100,
MIR397a, PERK2, AT5G49040, PAP14, AT4G39020, AT3G53270, HAP13, AT5G53742, AT5G47510, AT3G21130, AT1G67325, MRLK, CRK26, Hsp89.1, RLP28, AT2G18980, ECHIA, AT5G45020, AT5G55055, AT5G01130, AT1G43280, AT1G27470, AT5G54860, AT5G41170, GOX3,
AT5G48605, AGO6, CCA1, HEME2, GA2OX4, AT3G25510, AT5G67020, AT3G61610, ADG1, SGA2, AT4G01515, PLL4, AOC3, RHD1, MYB98, AT5G02540, SHL1, UBP12, NLA, PEX11A, AT5G44530, AT4G22280, AGL67, bZIP43, AT5G05570,
PIP2B, AT2G19880, AT1G57670, AT1G54610, MUG3, AT1G76510, AT2G46690, AT3G57640, AT1G40470, AT5G55510, AT5G29550, AT2G19180, AT3G50695, AT1G54420, AT5G42010, AT1G30473, CYP77A6, AT3G21338, AT2G26970, AT2G13730, TET12, OFP8, AT5G64120, AT3G60850, AT1G06730,
HAOX1, AT2G26450, AT5G21105, RABA5b, AT2G38840, AT5G14495, MCT1, AT1G80500, AT4G19985, TIP4;1, ABF4, AT1G48070, AT4G37820, AT3G02750, AT4G29750, AT1G64065, CPR5, AT2G36815, IPT7, SEC14, PFA-DSP3, AT1G56640, AT4G17790, CYP71B38, AT5G11940,
AT2G32235, AT5G53360, AT1G80450, AT2G25280, AT5G63941, AT1G21738, AT4G14990, AT1G18773, LUT2, MO1, AT4G15563, AT2G18590, RD22, RAPTOR2, AT2G11350, AT5G62370, AT4G11160, AT3G17845, AT1G76280, AT3G10970, SHS1, AT5G58420, AT1G09740, AT1G65010, MYB30,
KCS13, AT3G11950, FLC, AT5G36297, AT5G13890, GATA9, AT4G31230, MOS7, IDN2, AT5G59740, OVA6, AT5G52850, AT5G62820, AT3G13590, RFC1, AT5G39865, EB1B, AT4G25370, ABCG22, CYP71B6, J3, AT2G34400, D27, AT5G39200, AT1G77131,
AT3G25597, AT4G01671, AT5G18310, AT3G12620, AIG1, RAD9, SYP131, DSEL, iPGAM2, AT5G15260, AT1G71070, AT3G21215, AT4G24160, FLN1, AT2G28710, DL1, RVE8, AT3G22550, AT5G38960, AT3G62220, PUP7, AT3G62280, AT1G15015, SCL3, AT3G07260,
MSRB9, AT2G27402, AT3G16280, GATA3, AT3G11490, PAD3, PAI2, AT5G62150, AT1G30760, AT3G28695, AT2G10253, TLP10, AT4G27810, AT3G21540, ENODL16, AT3G02270, WNK3, AT3G46860, INT1, AT1G30320, THX, GP ALPHA 1, AT1G28135, AT5G08520, AT3G49950,
AT4G00955, AT5G62720, AT3G28923, AT2G15010, RGA1, EMB3142, AT5G62865, LBD31, BRG2, AT5G43065, AT5G48175, ZFP7, AT4G14390, EPF1, GL2, rps15ab, AT4G02450, RKD3, AT1G04680, AT5G38320, GCH, CHX9, SRS2, AT3G29037, KLCR2,
LEW1, AT4G37483, TRM4, AT1G77550, WIP4, AT5G41140, AT3G63320, AT1G24485, WRKY8, AT4G22066, AT1G61660, AT1G68340, AT3G63240, RRTF1, AT4G22592, AT5G53080, AT1G54220, AT3G15250, MLO9, TAF6B, AT2G17930, AT2G09992, AT4G31441, AT2G34060, AT1G57906,
AT1G34392, AT1G71528, AT5G63460, AT1G49230, AT5G61970, AT5G60380, GT18, CPK16, AT3G54802, CYP83A1, AT4G11385, AT1G63750, AT3G15534, HAT2, AT2G45460, AT3G02060, AT1G26390, IDL2, ATBFRUCT1, KCS21, ADF2, AT1G34100, AT1G60420, AT3G33166, AT2G27080,
AT1G80700, AT5G47170, ORA59, HEI10, AT1G09625, AT5G55530, AT2G27340, HB18, ACL, PLDGAMMA1, AT4G30020, AT5G23027, AT2G42080, COR47, AT5G39861, AT5G46013, AT2G44930, AT3G54740, AT3G05050, AT1G54650, AT3G56370, NET4B, AT1G10050, AT4G32960, AT1G26900,
AT5G61450, IBR1, AT5G44090, PLC4, Pnsl5, AT4G11680, AT5G60150, AT1G23170, RTFL21, AT2G12770, ZWI, AT5G37040, RPK1, GSTL1, VAD1, AT2G28130, CLPC1, AT3G47830, RMA2, BGLU45, AT5G28823, AT5G42700, AT5G01320, AT5G57655, AT3G22845,
RIN3, MUR4, MEKK3, AT4G36270, AT2G24370, AT1G63220, PHS1, MYB305, AT4G05170, TAP38, NUDT12, AT5G39370, SGR5, SOM, AT3G25240, CYP86A1, AT3G62650, AT3G17780, AT5G02420, GSTU9, RIN4, AT2G32450, AT1G03280, AT3G55550, AT5G40690,
AT3G28770, AT5G43240, AT1G53200, AT1G74830, AT2G20280, AT4G17720, MAPR3, AT5G06700, APG12B, FRO5, UMAMIT27, CTF2A, DGK7, AT5G18840, AT5G26100, NRPD1A, DER2.2, AT2G03330, AT5G62240, CLE2, KAN, AT5G38550, AT4G28350, AT2G04740, AT1G19170,
WRKY29, AT1G09300, AT1G51405, CYP81D1, AT2G22820, AT5G34854, MSRB8, BGAL5, AT1G04645, AT5G22690, scpl21, AHBP-1B, AT3G22410, AT1G69190, AT4G03965, LTI78, AT3G48440, AT4G09760, AT3G14970, ABCG7, AT1G66553, AT3G25715, AT3G22600, PnsB3, AT2G31335,
AT3G28700, AT4G15960, CLC2, AT3G21970, AT2G15500, RAX2, LACS1, AT3G27350, HIP1, AT5G54480, LCR43, FAR6, ACX1, AT3G59052, BCAT3, AT3G26930, AT2G07600, scpl50, AT2G38660, OPT4, AT3G04717, AT4G30872, AT1G56553, FVE, XRI1,
RALFL27, AT3G51210, AT3G16175, GSO1, AT3G13228, AT2G28440, AT1G26200, AT2G44925, AT3G15710, ARAB-1, AT5G40540, ARF11, AT3G28950, MIR169i, AT3G44326, CBL7, LTA3, CES101, AT1G66920, AT1G79420, AT4G35660, AT5G65500, UGT76E1, AT1G27752, AT1G01453,
GS2, SEC5A, AT1G20380, ACDO1, AT1G21080, CRK18, AT1G73950, AT1G67200, AT1G10720, AT1G64618, MIR160c, AT3G57280, AT4G36230, AT1G13750, AT5G08430, AT4G12500, RSH4, CYP706A6, AT5G53720, GTL1, AT1G64700, AT4G14450, ROPGEF14, AT3G48080, AT2G37070,
AT1G70990, AT3G48205, AT4G13505, GSTU3, RLP5, EXL6, AT1G12100, AT5G13590, AT4G01897, AT1G11125, AT2G15830, AT5G62130, AT1G49980, PLL5, AT5G35460, CESA10, EER4, AT4G23432, AT1G17130, AT5G43770, NRPB9A, AT5G10820, CESA5, AT5G40040, FT,
AT2G20030, PP2-B6, AT3G26470, AT1G04330, AT1G55964, MYB1, CAX1, MAP1A, AT4G29950, LAC12, AT1G11820, SPI, GDU5, AT5G53592, AT5G37450, AT4G22840, PERK9, SYP52, AT2G27770, AT2G01410, AT5G65370, AT5G04730, ECT10, AT1G64710, AT4G35240,
AT5G35340, AHP1, AT2G35120, AT4G24310, AT3G46930, AT4G32360, AT3G15240, AT3G15610, AT1G56500, AT4G07470, AT1G20310, AT3G58877, GRH1, AT2G32295, PHB3, MORF1, AT1G48780, AT5G61530, ABCG27, AT4G29050, AT5G37352, AT2G13910, SDG29, AT5G51410, AT5G14030,
ATL2, AT1G55270, AT2G46170, AT3G01327, AT4G11300, DUF4, ELF5A-3, SULTR4;1, AT2G31345, SBT3.5, DSPTP1, AT3G46540, BGLU2, ACP5, TOP1BETA, CYP84A4, AT4G28380, AT1G75510, AT4G19390, CYCD4;1, AT4G32460, AT2G13760, RGTA2, AT5G23700, AT4G06702,
AT3G63020, AT3G32917, AT2G25690, AT3G13820, AT3G13800, AT5G01365, ZF1, AT1G55230, AT2G29920, AT4G34330, AT2G27630, AT3G55940, KUP6, GMI1, CDI, AT1G47705, AT2G45710, CBL5, BHLH92, AT4G17650, AT4G24780, GAI, AT1G05660, AT2G36410, AT3G61820,
AT3G18410, AT2G22620, AT1G53600, AT1G52780, AT1G30930, AT5G35180, AT1G16170, AT2G22720, AT2G24580, EDA8, FLOT1, MAG1, TBL10, HDA18, 3BETAHSD/D2, AT3G45070, AT3G56390, AT2G33900, AT1G73350, RHS14, AT2G43140, TH7, GRIK1, AT5G28937, AT1G15860,
AT3G21770, AT4G38650, PID, AT2G44581, AT1G62320, AT1G34046, AT3G05755, RH8, AT5G28010, AT4G05080, AT3G10845, AT1G69580, AT5G24320, AT3G61160, TUB9, CYP702A7P, AT3G23620, AT5G48430, AT1G75970, GATL3, DCP5, AT1G59833, EDA3, AAC2, SUS5,
AT1G56150, AT2G04500, ARI5, EMB1789, RKD4, AT3G55780, AT5G59360, SCAMP5, TH9, RRS1, AT5G57890, AT1G11540, AT4G36520, AT4G33100, AT1G75600, AT1G55410, AT5G44574, HMG1, XGD1, AT4G34810, AT5G52280, AT5G44380, HCS2, AT1G76185, TUB2,
AT4G03420, AT1G26730, RR12, AT3G25210, PUM11, AT2G20790, AT1G74910, AT5G07710, TPR9, EMB2816, AT2G27720, AT4G30640, AAE18, AT5G20940, AT3G07400, WOX2, AT2G05530, AT1G34470, AT4G12450, AT4G27870, ABCB17, AT5G44005, CYP78A9, AZG1, NRPD7,
AT1G22767, AT1G51990, PAP19, AT4G15700, ATR1, AT5G64670, AT1G22720, DR4, AT1G74300, AT4G30072, SWEET12, VSR7, GLR2.2, AT5G36930, CYP96A5, AT1G73210, DUF6, AT1G05370, AT3G45530, TOR, PRS3, AT1G19430, AT1G23350, AT3G27540, NAXT1,
AT1G28375, AT2G04910, AT1G52590, SPPL5, SDG16, SHM4, ARO3, AT4G04190, AT1G77790, AT5G12000, AL4, AT3G62500, AT4G33770, CK1, AT3G47490, AT3G49930, TH1, CYP82F1, AT3G24065, VPS46.2, MAPKKK5, RGF7, SUC8, AT1G23037, AT3G51340,
AT1G23890, SFC, SHM2, LBD11, AT5G41640, AT3G49300, PSY1, AT2G36402, AT1G24160, AT5G15040, AT1G63205, SKS6, AT5G59930, CMT3, ANAC087, XTH18, AT3G10585, CWINV2, AT3G07274, AT5G56590, LPLAT2, LYK5, AT1G24650, CNBT1, PIP1;4,
AT3G30150, WRKY51, AT5G64541, GER1, AT4G27652, AT3G49270, PMEPCRA, AT4G25900, FEZ, AT2G14850, AT1G70420, AT1G54550, AT2G40240, ACA6, UGT87A2, AT2G45930, AT1G48610, AT1G51805, XBAT33, PROPEP3, AT1G11410, AT5G44572, SPL1, AT4G02860, EIF4E,
GLIP5, c-NAD-MDH1, AT4G09360, AT2G19630, AT1G70950, AT4G23610, CAD1, AT3G11960, BOR4, AT3G58180, AT1G12423, ADF4, PPa5, RBP31, AT3G15940, AT1G01240, AT4G10150, AT5G36240, SCL8, AT5G48657, AT1G74120, AT1G76270, ARR3, AT4G20430, AT2G37820,
AT5G38210, AT3G53600, LEA7, AT3G51540, AT3G17250, RHA1A, AT1G28465, AT1G33170, AT5G01610, ATRX, PDIL5-4, FBS1, AT2G24750, WRKY58, AT1G58400, AT2G02060, AT5G05300, AT1G19260, CSLB01, APRL4, sks14, DOF1, ABCG29, AT1G54450, GCP4,
AT5G63168, AT1G05240, AT3G52250, SBT4.12, AT3G44610, AT2G20400, AT1G22651, AT5G25770, AT1G31175, MGH3, AT2G32110, ACC1, AT2G02210, ELC-Like, AT5G25955, AT3G46690, ACT2, AT3G03240, VSP2, LOG5, ARD3, AT1G33590, AT5G04780, AT5G37150, GRF4,
AT1G11670, AT5G23460, AT2G12400, AMT1;1, AT1G09880, NF-YC3, AT2G31860, AT4G00160, AT5G19290, AT2G21500, AT1G52560, TRN2, AT1G43660, TOM40, AT5G25470, AT4G19510, AT3G33002, AT1G35570, AT3G62840, GA20OX5, CCX4, AT4G03565, AT2G44578, AT5G24100, KCO5,
AT4G10220, AT1G20570, AT1G29020, AT5G53740, AT3G10470, NHL25, AT1G27120, AT5G24180, A/N-InvC, AT1G51035, CSLG2, AT2G31290, AT5G26350, FP3, AT1G18910, AT5G38570, AT5G57820, GA3OX1, CYCD5;1, CRL2, AT3G63210, EXO70E2, AT1G61390, AT1G27990, ECT7,
ASY2, AT3G19120, AT1G77640, AT4G38480, AT5G36260, MIR160b, ACS2, PEX11D, AT4G21705, ABCG3, CSN5B, CCD8, AT1G73885, OSB3, GLP8, ACA1, ACS12, RUB1, AT5G19590, AMP1, AtIPCS3, AT2G35859, AT1G11230, AT3G20730, AT5G06930,
AT5G63820, AT2G11140, MYB3R-5, pEARLI4, MRPL11, PRA1.G2, EXO70C2, ATL5, NTM1, Fh5, ATSYTF, CCoAOMT1, AT5G47690, AT5G41750, AT1G63470, AT5G22480, NAC077, Cand6, AT2G05752, WRKY65, AT1G48210, AT3G19010, GLR2.5, LFY, AT3G33528,
BAM1, AT2G30032, AT5G10130, AT1G44120, Phox3, AT2G37975, AT1G76530, AT5G50220, AT2G14692, WR3, AT1G66450, CPK29, AT4G31615, CR4, SWEETIE, AT5G65440, RFL1, AT2G15012, AT5G21070, AT1G17615, AT2G36632, AT3G57630, AT2G37960, ASML2, AT2G26190,
CRK24, AT3G07195, AT4G21323, PI-4KBETA1, PIL5, AGC2-1, AT4G04296, AT1G07750, AT2G13170, NUDT6, AT2G15610, SRFR1, MLO10, SPA3, MSR2, IGMT4, CPK5, AGO3, AT2G17150, AT1G23340, AT1G36622, AT5G66060, AtMYB103, ATGP4, FOLB1,
AT1G14010, LBD20, AT1G05030, PP2-A15, AT4G37250, AT3G49770, LBD26, HCF101, AT4G29770, RABA5d, AT3G57460, CPK32, AT2G03690, AT5G10460, PUM8, AT2G27900, PAA1, AT1G05710, AT1G65160, AT2G26270, AT1G72125, AT1G13820, AT5G35580, AT1G34095, AT1G61710,
AT1G33440, CUC2, AT3G29680, AT1G52315, AT3G09930, AT2G43320, AT1G77746, AT3G06410, EDA32, AT4G11290, AT2G17070, RABG3d, WRKY32, AT2G19796, AT1G61150, AT3G28020, SEN1, AT3G52480, NAC090, AT1G21000, AT4G16162, CYP71A27, AT1G69140, AT1G69790, MEE3,
MGT4, AT4G13615, AT1G13190, AT4G17940, AT2G13115, LAC5, AT5G34864, AT3G12030, AT5G39120, AT2G24700, GUT15, AT5G19880, AT3G06180, AT5G56610, AT4G14805, LIG6, AT5G56850, NGA4, AT1G66852, AT1G35830, AT5G03580, AT5G64690, AT5G35753, AT1G78865, PSL4,
RID2, AT4G11580, AT5G46320, AT5G33442, AT1G35710, AT2G03360, CES, AT5G17360, POLA2, UBC33, ETT, AT5G59610, ARR4, CRK, AT3G01331, RAB8C, AT5G63620, LAC10, AT4G28703, AT1G08440, AT5G45480, AT3G04760, AT3G19550, PBP1, NGA3,
VDAC1, AT5G44330, AT1G52110, AT5G35370, AT3G07510, AT1G68920, AT5G37795, AT2G24880, AT3G44805, AT4G31790, AT5G26050, AT5G42640, AT5G53570, AT2G14080, GATA1, UTR2, AT1G23710, BAP2, CRK38, GAPC1, PGAZAT, AT3G56830, AT1G26720, MYB102, AT2G30090,
AT2G44390, WOL, AT4G08360, SCE1, NIMIN-3, GTG2, AT4G06503, AT4G26910, KEA3, SPT42, AT3G51750, RABA1c, AT5G50140, MES14, DDI1, AT4G08406, AT3G46350, AT2G05190, RABC2A, PP2-A13, XND1, HSK, AT3G58420, MYB64, AT5G27700,
ZIFL1, AT1G10705, AT5G07330, AT5G43390, CRK8, CEL5, KNAT2, GSTU26, YUC4, ESP1, AT1G20640, AT3G45690, AT1G80470, AT3G04540, TGA9, MAP70-3, AT3G51120, YLMG1-1, AT5G13520, MYB23, AT5G44568, AT4G14460, AT5G42210, AT3G51450, AT1G43940,
AT1G19030, AMT1;2, AT5G03390, AT1G19980, AT3G29785, AT3G30335, AT4G01960, AT1G21060, RR3, CPK22, AT3G23570, AT4G15740, AT5G51680, QSOX1, AT5G05140, AT4G37100, AT3G09720, AT4G11860, CRK2, AT3G20160, MYB49, AT4G05550, AT3G22260, AT3G48710, ENODL9,
TPR10, PHOS34, AT1G34350, AT4G24070, PIRL6, AT3G27400, AT3G60480, CERK1, AT1G56120, AT5G09890, ESE2, NHX6, CPT, AT4G18950, BIGYIN, TRX-M4, CYP72A8, AT1G45010, AT3G58530, AT1G55830, AT2G28810, AT5G60978, AT2G23530, NTMC2T4, AT1G32250,
P5CS2, NAC094, IRX14, bZIP58, AT1G09730, AT2G15060, AT4G22640, ACD6, EMB2753, RR1, CYSC1, BZIP28, PMT6, CYP71B32, CID9, NAK, AT1G73200, AT1G33610, AT4G23720, AT2G35730, UVR8, AT3G23260, AT1G07380, REN1, AT3G31909,
AT3G48600, AT5G38900, SOFL2, AT3G30430, PRP1, AT5G44680, AT3G20920, AT5G43180, AT1G08340, AT3G48640, AT3G19530, AT1G56630, AT4G01700, AT5G38370, ERL2, AT2G06830, AT2G41020, FDM1, AT4G29990, BI1, RLP20, WRKY27, AT4G34960, AT5G06660, PCK2,
PLL3, AT1G71710, SYP112, AT1G74150, AT4G22870, SFP1, EDA39, AT5G24040, NRPA2, AT2G41470, AT2G44820, MAF5, AT1G74640, AT2G22805, AT2G31800, AT5G07820, AT2G37220, TCX2, AT1G33811, AT5G46873, AT2G24693, AT5G39581, AT5G26280, AT3G15640, AT1G10455,
cwINV4, FRO8, AT5G24230, SAC52, AT5G40275, AT2G18323, ATMS1, AT1G58590, RLP23, AT3G11560, EIN4, ASP2, AT4G25020, AT3G47543, CMT1, AT4G30410, AT1G73655, AT4G35070, SPS2, AT2G23360, AT4G25330, AT4G14819, REF4, AT3G10180, AT2G32470,
NOP56, ChiC, AT3G05390, AT5G22270, AT4G24920, AT5G32850, CLE27, AT3G56590, AT1G15250, CPC, AGO1, AT1G18490, AT4G07630, AT5G25615, AT2G34360, AT3G43352, GH3.17, AT5G60750, LCR48, AT3G60440, AT5G19095, LSMT-L, MEE18, HDG3, AT1G20920,
AT3G31906, BGLU27, CRK11, CORI3, AT5G13950, AT1G26773, APK2A, ATM, AT5G48440, MYB21, AT4G08640, AT4G21880, AT1G10090, AGK2, AT1G49475, AT4G20880, UMAMIT31, NOF1, AT1G55040, AT4G21950, AT1G06475, AT2G27330, AT3G20360, EXPA15, GTE8,
OFP13, AT2G03955, AT3G46110, AT1G53633, AT4G16680, MIR156e, AT1G78830, AT1G74940, AT1G08270, THY-2, AT5G59945, AT3G55735, ABCG38, AT1G50740, PROPEP6, AT3G52470, AT3G45790, LBD21, POP2, AT1G73440, AT2G26680, AT4G14240, NP3, AT4G27250, AT3G18790,
FHY3, RGF9, AT3G33030, AT1G72030, AT1G73810, AT5G10760, AT3G08870, AT2G28920, AT4G19430, AT1G70130, AT5G40460, AT1G01115, TT10, G18F, LCR47, AT5G09670, AT5G56350, STI, AT3G03700, AT2G26695, AT4G19340, AT4G35380, PRR5, TADA, TBL32,
GTR2, AT3G44100, AT1G69070, AT2G45434, AT3G09085, AT5G37030, AT5G38990, AT5G31821, AT5G06970, ATK1, LBD8, AT1G53620, AT1G61980, ELF4-L2, ATBET12, AT2G25720, AT1G30925, TCP5, HB4, AT4G22800, AT2G41950, AT2G34200, MUM2, bZIP70, CDF1,
TIM44-2, UGP1, AT3G28480, AT1G14688, AT3G21030, AT4G18280, NF-YA3, AT4G04670, AT4G17915, AT3G56510, AT1G35333, AT1G66830, AT5G03490, CXE12, AT5G22580, AT3G45670, bZIP4, AT3G26010, AT5G63370, AT4G31570, AT1G15670, ABCG1, AT3G56550, RLP34, AT5G39450,
RLP56, AT1G55980, AT3G12710, sks12, AT3G53690, AT2G30220, AT1G30190, LCR40, AT1G62660, ARI12, SHB1, PPK1, AT1G34150, AT4G12650, AT5G34905, AT1G68630, AT4G36700, AT3G10116, VRN1, AT3G06780, AT1G21300, GATA11, FRS10, AT5G64250, ABO3,
KAK, AT3G26700, GLR5, AT5G28465, AT5G51160, AT1G55100, IDD2, AT5G04045, KEA1, AT2G30505, AT3G50123, AT1G43030, AT3G02900, AT1G71140, AT4G28330, AT1G74060, AT3G54980, AT2G43480, AT1G73170, AT5G57625, AT4G24300, AT1G24440, RLP11, BPM1, AT2G26810,
AT1G27190, OASA2, AT5G13917, AT2G27590, sks8, MEI1, AT3G60420, LGT8, AT2G02830, GRF6, AT1G64330, AT4G40000, AT2G36180, AT3G10415, AT1G76590, AT3G24510, AT1G65200, AT5G05010, MEE16, AT2G42350, AT3G13898, ZIF1, AT5G08110, AT4G14149, CYP71B24,
AT4G11450, NRP2, AT3G14280, AT3G17500, AT1G21286, AT1G35545, AT3G06270, AT5G15390, AT3G15440, HAC2, AT4G34930, TAS3b, AT3G09620, AT4G35837, AT4G32920, PDIL1-6, TAG1, LECRKA4.2, AT5G39390, AT1G36406, AT1G68040, AT2G37980, TRP1, AT4G34290, ABCB9,
AT1G23720, AT4G17580, AT1G28930, OWL1, AT2G06170, AT5G49000, MAKR1, TOC1, AT1G06790, AT5G44065, RBL1, AT4G19370, AT3G60370, RLK4, VSR5, AT1G52070, FOA1, TCH2, CLE20, AT2G30990, AT4G36850, AT1G18460, AT3G62810, AT1G22890, AT2G41342,
NUDT8, GEA6, RST1, PDE149, AT5G15140, WRKY48, AT3G41979, AT2G29065, AT5G37840, RPS6, SBT5.4, AT2G28400, AT2G36690, VHP2;2, AT2G22795, QWRF7, AT1G25370, emb1345, AT4G22635, RHA3B, AT5G25425, JR1, HMT-1, AT4G32105, AT5G28927,
IDL4, CBF1, ZFP1, AT5G67640, HA7, AT4G31280, AT3G12930, AT4G17453, AT1G06550, AT1G19860, TT1, AT4G16240, AT1G07485, MUR1, AT1G54905, AT5G01390, AT2G35208, AT2G10990, AT5G22700, EXPA4, PMSR2, IRX1, AT3G19055, AT5G12120, ASG7,
AT5G27095, AT3G55160, AT2G13190, AT1G33817, GCD1, AT3G47230, EHD2, AT3G17150, AT2G42660, LAP1, AT3G51360, PAB1, AGL44, AT1G76878, AT5G40410, AT3G44005, AT2G11170, AT5G39030, AT4G31136, PAP1, AT4G19645, AT5G57035, AT1G79130, MTM1, TTR1,
AT3G18930, EMB1444, MYB76, AT3G07010, AT5G62580, AT1G16950, AT4G36970, AT4G08860, AT2G37750, AT3G54530, ZIP9, AT3G55350, LPR2, HIR2, RPP5, BAG2, RABG3B, AT2G02770, ICE1, CHX27, TPK1, DET3, AT1G29465, AT1G33250, BAT1,
AT5G35380, AT2G44200, AT5G49680, AT2G28090, AT5G02920, HK5, AT5G42567, XLG3, MIF1, ATP3, AT2G41640, AT2G32291, AT3G25470, GATA16, ABCG12, AT5G03435, AT5G48800, RPN1A, CYP94B1, CRK14, PXY, MYB85, AT3G57950, ABCC1, AT1G12800,
VHA-A, GLTP3, AT4G39230, AT4G18490, GAPB, PTR4, AT5G02060, DIN2, AT1G61400, DOF4.7, scpl26, ABCG35, ERF104, ORP4A, AT3G59660, F8H, CYP71B27, ATFP8, AT5G08310, AT5G38520, NodGS, AT5G45000, MIR166a, AT1G04230, AT5G45605,
FAB1D, PROT2, AT1G14205, CYP705A2, AT1G25422, AT1G22610, CYP72A14, AT3G51070, GGP1, APG5, AT5G36903, HB-2, bZIP44, AT2G43240, AT1G66890, AT1G02070, NANA, AT1G69900, AT3G04170, AT4G16563, AT5G19840, AT4G11000, AT1G69840, AT3G56230, AT5G21110,
CPK14, AT4G34880, AT1G02650, AT5G26220, JAZ6, AT3G21781, AT4G38950, AT5G25440, AT5G45220, AT2G22180, PUP8, UGD2, AT2G33910, AT2G25697, MIR413, SCPL51, AT1G67850, AT2G01990, RD21A, GH9C2, AT3G47380, RLP6, AT5G57510, UMAMIT12, APT4,
TUF, OPT9, AT5G42250, HCD1, AT1G53250, NBS1, NAC062, AT3G58960, AT3G29797, NF-YB2, AT2G41225, AT2G10520, AT4G33910, AT1G55880, AT3G18280, AT1G43980, AT5G38130, AT4G21570, AT3G25130, AT1G30757, Kin3, ERF13, AT3G26130, AT1G71410, AT5G56975,
AT1G03720, AT5G38950, FLS2, AT1G56020, AT1G65120, AT1G54010, CYP71A22, MDHAR, LCR38, AT2G16940, ACA8, ABCA7, AT2G19410, GAUT12, AT2G11135, CYP76C6, AT3G45800, AT1G65810, AT4G00893, BZIP60, ATS1, TET8, ABCI17, AT2G06902, AT5G26749,
TRM20, DOF4.5, PH1, AT3G47110, AT3G02430, AT3G21690, AT5G44578, APK, CKI1, AT5G50310, MRH6, AT1G15890, CDT1A, ZFP11, CTF2B, FMO GS-OX5, TIP1, AT1G69570, AT2G21530, AT4G25300, AT1G57580, AT2G07212, AT1G49030, AT1G18390, PPC3,
GRXC1, AT5G46070, SIP1A, FAB1, ENO1, AT2G25409, AT2G33970, AT3G17920, AT4G22050, ATGSTF13, AT5G35475, NRPD1B, AT1G08940, AT5G56560, BMY2, AT1G26380, AT1G78410, LSU2, PAO3, AT1G62310, AT1G58235, AT1G77280, PTR1, BASL, AT4G02140,
PEPKR1, AT3G42550, EMB2423, GSTU11, ABCA1, AT4G13550, AT5G45085, AT2G22380, PUB19, AT5G44730, AT2G05000, PUP18, AT2G23450, AT1G74750, BPC7, MIR166e, LPR1, AT4G10450, SYP32, AT3G57790, RLP53, AT5G38275, GFAT, AT5G15700, AT4G02800,
AT1G43666, AT1G04340, ER, SCRL20, ATSDI1, MYB28, AT1G17830, PMEAMT, EIF2 ALPHA, AT5G66070, AT3G60540, AT4G21213, AT4G03010, AT1G11220, AT4G13160, AT3G29120, AT3G44370, AT1G51930, RR19, AT5G46580, JOSL, AT5G49370, AT3G19025, eIFiso4G1, AT3G25660,
AT2G42900, AT3G62080, NAS4, AT4G07990, DGK1, NADP-ME3, CSLB03, AT4G39838, FBW2, JAL34, AT1G20816, MUR3, AT4G23970, MYB66, DPD1, AT4G17765, AT1G50575, AT2G40820, AT4G19239, GDPD6, FANCM, AT5G07090, AT3G50710, AT5G26250, HO3
